Gene list: SHSY5Y
Species: Homo sapiens
Database: Harmonizome dataset CCLE Cell Line Gene Mutation Profiles
Set type: cell line
Association: gene-cell line associations by mutation of gene in cell line
Measurement: gene mutation by hybrid capture sequencing

Genes (66):
MPL NFKB1 NCOA3 ADAM17 JUND NLRP3 GUCY2C PRKDC ARID1A NCAM1 MLLT3 SACS CLTCL1 AKAP12 ITPR2 HDAC1 DDR2 MSH3 NUDT11 RPS6KL1 CYP3A4 LETM2 CHD1 RECQL4 PDE4DIP
TLK1 PDGFRA ILK KAT6A AMZ2 PAX3 CASP10 MAP3K14 SORL1 CEP43 DNAH8 PIK3C2G MAPKAPK3 ALPK1 HEPH TRPS1 FGFR3 SMARCA4 CXCL12 CHEK2 PGR PCM1 KMT2C ADAM28 KLK7
NEK3 MAML3 MYO18B LRRK1 NR1H2 AXL CDK17 STK31 NPR1 AKAP9 AXIN1 ETV1 VEGFC FLI1 PLCG1 ANAPC5
